Organism: Homo sapiens
Source: TISSUES (Jensen lab), knowledge channel; confidence from 1 to 5
Aspect: BrendaTissueOBO

Genes annotated directly: confidence 4, UniProtKB-RC (152):
RETSAT TMX2 ZNF665 SASH1 DHDDS SLC35B2 AMY1A EDEM2 PRUNE1 DUOXA1 ZGPAT SNX15 KLHL27 SAA1 RUSF1 MUC1 FDCSP LACRT GOLGA5 SLC25A10 SYNE3 FOSB LARP1B RPS6KA1 SYDE2
SNX11 CAPS TRIM24 SLC39A1 ITPKC BMP2K TTLL3 SLC26A4 TRIM34 KIDINS220 ZCCHC24 MYH14 AKAP5 ELP3 MUM1 RNF20 CACNA2D2 NOSTRIN ADRB2 STOML1 S100A13 VPS29 TRIM33 IYD ATG13
PPP1R8 GFRA4 SLC5A5 DEPTOR MYADM CALCOCO1 MARK4 FLNB SYS1 ZNF619 PRXL2B TMEM43 C16orf89 PRH2 PARP10 COMMD5 GPR82 MTHFSD DTX2 CST2 MYOF OXGR1 SLC6A6 HTN3 MS4A7
LHCGR ZNF750 KLHL12 AKAP13 TRIM56 PDE8B ARHGEF12 XRCC5 NUDT14 GJB6 TKFC DUOXA2 ELMO3 TPO SLC25A16 PYROXD2 CC2D2A TG SPACA9 RNF213 BPIFA2 SCGB2A1 CCDC6 KDM8 AMY1C
RNF14 PELI3 KCNJ16 ADCY6 HHIPL2 PKMYT1 HSD17B12 KAT7 SAA2 NELFCD GDPD5 EIF4E2 SCN9A TSHR ZNF525 CTSC PYCR3 PNPO CST4 TMEM234 KIF9 DUOX1 NAA40 STATH GHDC
UBE2Z CASR AMY1B ARRB2 MICAL2 ST6GALNAC6 ADPRS PKIG TMT1A MTHFD2 PRH1 LMOD1 ZMAT4 SCGB1D1 ACOT11 ZNF407 SIGMAR1 XPO6 NKX2-1 DUS3L RANBP17 PRMT5 CDK13 DUOX2 ZNF385A
PRKRIP1 MRAP

Term: neck
The part of an animal that connects the head with the body.
Identifier: BTO:0000420
Parent terms: part of trunk
Child terms with annotated genes: throat (152)
